# SCIN

Organism: Homo sapiens
Source: miEAA, miRTarBase mature

microRNAs (48):
hsa-miR-1267, hsa-miR-1277-5p, hsa-miR-129-5p, hsa-miR-1323, hsa-miR-182-3p, hsa-miR-190a-3p, hsa-miR-2110, hsa-miR-3150a-3p, hsa-miR-3163, hsa-miR-329-3p, hsa-miR-335-5p, hsa-miR-362-3p, hsa-miR-367-5p, hsa-miR-3672, hsa-miR-3941, hsa-miR-410-3p, hsa-miR-4260, hsa-miR-4271, hsa-miR-4423-5p, hsa-miR-450a-2-3p, hsa-miR-4524a-3p, hsa-miR-4725-3p, hsa-miR-4734, hsa-miR-4789-3p, hsa-miR-4789-5p,
hsa-miR-4797-5p, hsa-miR-5002-5p, hsa-miR-5007-5p, hsa-miR-5011-5p, hsa-miR-548a-3p, hsa-miR-548ar-3p, hsa-miR-548az-3p, hsa-miR-548e-3p, hsa-miR-548f-3p, hsa-miR-548o-3p, hsa-miR-5572, hsa-miR-5582-3p, hsa-miR-593-3p, hsa-miR-603, hsa-miR-6501-5p, hsa-miR-6763-5p, hsa-miR-6780b-5p, hsa-miR-6810-5p, hsa-miR-6857-5p, hsa-miR-6864-3p, hsa-miR-744-3p, hsa-miR-8055, hsa-miR-8485
